Drugs and their targets in the Therapeutic Target Database (DSigDB)
Organism: Homo sapiens

BW A4C: inhibitor of ALOX5
AZELASTINE HYDROCHLORIDE: inhibitor of ALOX5
NAFAZATROM: inhibitor of ALOX5
ZM-230487: inhibitor of ALOX5
Milk thistle extract: inhibitor of ALOX5
1-(4-methoxyphenyl)-3-(5-methyl-1,3-thiazol-2-yl)urea: inhibitor of ALOX5
cylindol A: inhibitor of ALOX5
ANTHRONE: inhibitor of ALOX5
CV 6504: inhibitor of ALOX5
aa-861: inhibitor of ALOX5
Mdl 100,907: inhibitor of ALOX5
Atreleuton: inhibitor of ALOX5; drug s of ALOX5
CHEMBL8337: inhibitor of ALOX5
pyrilamine: antagonist of HRH1; drug s of HRH1, ALOX5; inhibitor of ALOX5
diethylcarbamazine: inhibitor of ALOX5; drug s of ALOX5
3-methoxy-N-(1,3,4-thiadiazol-2-yl)benzamide: inhibitor of ALOX5
isaindigotone: inhibitor of ALOX5
Tzi 41127: inhibitor of ALOX5
ST50771861: inhibitor of ALOX5
CHEMBL97380: inhibitor of ALOX5
CHEMBL20403: inhibitor of ALOX5
Rev 5901: inhibitor of ALOX5
PD 169316: inhibitor of ALOX5
4-methoxy-N-(1,3-thiazol-2-yl)benzamide: inhibitor of ALOX5
QUINACRINE DIHYDROCHLORIDE: inhibitor of ALOX5
CHEMBL167577: inhibitor of ALOX5
Licofelone: inhibitor of ALOX5; drug s of ALOX5
CHEMBL529218: inhibitor of ALOX5
CHEMBL375257: inhibitor of ALOX5
2-(4-methoxyphenyl)-N-(1,3-thiazol-2-yl)acetamide: inhibitor of ALOX5
SureCN594558: inhibitor of ALOX5
Quiflapon: inhibitor of ALOX5; drug s of ALOX5
Abbott 79175: inhibitor of ALOX5
CHEMBL207057: inhibitor of ALOX5
3,4,5-Trimethoxy-N-(1,3-thiazol-2-yl)benzamide: inhibitor of ALOX5
ICI 211965: inhibitor of ALOX5
CHEMBL16925: inhibitor of ALOX5
CGS 8515: inhibitor of ALOX5
N-(5-methyl-1,3-thiazol-2-yl)-2-phenylacetamide: inhibitor of ALOX5
CHEMBL389884: inhibitor of ALOX5
